Organism: Homo sapiens
Source: Enrichr library PFOCR Pathways 2023
Set type: genes read from a pathway figure of a published paper
Resource: https://pfocr.wikipathways.org/

Genes (11):
BAD, BCR, CD37, GRB2, MTOR, MYC, PI3, PTEN, RBL2, RXRA, TSC2

Set: PMC5442340 F5
Study: PMC5442340
